# GOBP_DOPAMINE_UPTAKE_INVOLVED_IN_SYNAPTIC_TRANSMISSION

Organism: Homo sapiens
Source: MSigDB 2026.2.Hs, GO biological process

dopamine uptake involved in synaptic transmission

Members (10):
DRD1, DRD2, DRD3, DRD4, GDNF, RAB3B, SLC6A2, SLC6A3, SNCA, TOR1A

Exact source: GO:0051583
